Organism: Caenorhabditis elegans
Source: WormEnrichr library GO Cellular Component 2018
Set type: genes annotated to a Gene Ontology cellular component

Genes (10):
- acox-1.1 (Acyl-coenzyme A oxidase acox-1.1)
- C17C3.1 (Acyl-coenzyme A thioesterase 8)
- C17C3.3 (Acyl-coenzyme A thioesterase 8)
- C37H5.13 (Acetyltransferase;Acyl-coenzyme A thioesterase 8;RRM_2 domain-containing protein)
- D2021.4 (Acyl-CoA thioesterase-like C-terminal domain-containing protein;HotDog ACOT-type domain-containing protein)
- F25E2.3 (Acyl-CoA thioesterase II)
- F46F5.5 (Lon proteolytic domain-containing protein)
- lonp-2 (Lon protease homolog 2, peroxisomal)
- R13H4.6 (Lon proteolytic domain-containing protein)
- Y87G2A.2 (Acyl-coenzyme A thioesterase 8)

Gene list: peroxisomal matrix (GO:0005782)
